# overhydrated hereditary stomatocytosis

Organism: Homo sapiens
Source: GenCC gene-disease validity submissions

Genes (1):
- RHAG (Rh associated glycoprotein): moderate (autosomal dominant, Ambry Genetics); strong (autosomal dominant, Labcorp Genetics (formerly Invitae)) PMID:18931342 PMID:21849667; supportive (autosomal dominant, Orphanet) PMID:23664421; strong (autosomal dominant, PanelApp Australia) PMID:4962358 PMID:18931342

Identifier: MONDO:0008493
